Cell type: Lymphatic Endothelial Cell of Medulla Ceiling, lymph node
Species: Homo sapiens
Database: Human Reference Atlas ASCT+B tables
Located in: Subcapsular Sinus
Organ: lymph node
References: Xiang M, Grosso RA, Takeda A, Pan J, Bekkhus T, Brulois K, Dermadi D, Nordling S, Vanlandewijck M, Jalkanen S, Ulvmar MH, Butcher EC. A Single-Cell Transcriptional Roadmap of the Mouse and Human Lymph Node Lymphatic Vasculature. Front Cardiovasc Med. 2020 Apr 30;7:52. https://doi.org/10.3389/fcvm.2020.00052. PMID: 32426372; PMCID: PMC7204639.; https://doi.org/10.3389/fcvm.2020.00052; Takeda A, Hollm√©n M, Dermadi D, Pan J, Brulois KF, Kaukonen R, L√∂nnberg T, Bostr√∂m P, Koskivuo I, Irjala H, Miyasaka M, Salmi M, Butcher EC, Jalkanen S. Single-Cell Survey of Human Lymphatics Unveils Marked Endothelial Cell Heterogeneity and Mechanisms of Homing for Neutrophils. Immunity. 2019 Sep 17;513:561-572.e5. https://doi.org/10.1016/j.immuni.2019.06.027. Epub 2019 Aug 8. PMID: 31402260.; https://doi.org/10.1016/j.immuni.2019.06.027

Gene markers (4):
MFAP4, ACKR4, LYVE1, NT5E

Protein markers (12):
ACKR4+, CAV1+, CD31+, CD45-, CD73+, Claudin 11-, Lyve-1+, MARCO-, MFAP4+, Podoplanin+, Prox-1+, TNFRSF9-
